Organism: Homo sapiens
Source: Harmonizome dataset HMDB Metabolites of Enzymes
Set type: metabolite
Association: protein-metabolite associations by manual literature curation
Measurement: association by literature curation

Genes (120):
STAC MYO9A PRKD3 BRAF ARHGAP29 DGKE STAC2 ARHGEF2 PLEKHM3 CIT GAL3ST1 PITPNM1 AKAP13 CDC42BPB PDZD8 CHN1 PLEKHM1 PRKCB PLCG2 PLPP1 PLCE1 DGKQ ARAF RAPGEF2 PNPLA3
SGMS2 VAV3 ROCK2 DAGLB RASGRP1 PLEKHM1P1 DAGLA PLCB3 DGAT1 MOGAT2 PLCH1 LIPF RACGAP1 TRPC7 PRKCH PLCH2 PLCD3 PRKCQ AWAT1 PGS1 VAV1 PRKCI RASGRP4 GMIP CHPT1
PLCB2 PNPLA2 PLCB1 PRKCD TRPC6 PNLIPRP2 DGKA ARHGEF28 PCYT1A DGAT2L6 DGKH CHN2 CDIPT PLPP3 RASGRP2 RASSF1 DGKG PLCG1 AGK RASSF5 LIPC SGMS1 CDS2 DGKK PRKD2
KSR1 RASGRP3 DEF8 ARHGAP45 PNPLA4 PLCZ1 VAV2 SNTG1 MOGAT1 UNC13B PLCD1 PRKCG AWAT2 DGKD PNLIPRP1 PLCD4 STAC3 CDC42BPA KSR2 PLCB4 ROCK1 CEL MOGAT3 RAF1 DGKI
LPL CDC42BPG UNC13A MYO9B PNLIP TNS2 PRKD1 UNC13C DGAT2 DGKB PRKCA TRPC3 PNLIPRP3 LIPG CDS1 LIPE DGKZ PLPP2 PRKCE PRKCZ

Gene set: DG(20:4(8Z,11Z,14Z,17Z)/24:1(15Z)/0:0)
Link: http://www.hmdb.ca/metabolites/HMDB07558
